Gene set: TG(18:3(9Z,12Z,15Z)/18:2(9Z,12Z)/22:6(4Z,7Z,10Z,13Z,16Z,19Z))[iso6]
Species: Homo sapiens
Database: Harmonizome dataset HMDB Metabolites of Enzymes
Link: http://www.hmdb.ca/metabolites/HMDB10510
Set type: metabolite
Association: protein-metabolite associations by manual literature curation
Measurement: association by literature curation

Genes (26):
LIPC, MOGAT1, APOC2, PNLIPRP2, MOGAT3, LIPF, P4HB, PLIN4, PNLIPRP1, PNPLA2, MTTP, PNPLA3, PNLIP, DGAT1, LPL, CEL, LIPG, PNPLA4, MGLL, LIPE, DGAT2, PLB1, GPAT3, CES1, PNLIPRP3,
MOGAT2
